# sodium ion transmembrane transporter activity

Organism: Danio rerio
Source: Gene Ontology annotations
Aspect: molecular function
Evidence codes: IBA biological aspect of ancestor; IEA electronic annotation

Enables the transfer of sodium ions (Na+) from one side of a membrane to the other.

Genes annotated directly (1):
- cnnm4b (cyclin and CBS domain divalent metal cation transport mediator 4b): enables, IBA

Genes annotated directly: enables, IEA (4):
slc4a10a, slc4a10b, slc4a8, slc4a7

Further genes annotated to more specific terms (91):
slc24a4b, slc23a1, slc24a2b, slc60a2b, slc1a2b, slc5a3b, slc24a4a, slc38a2, asic1a, slc5a10, grik3, slc5a8l, slc6a1a, slc38a7, pkd2, slc5a12, scn4ab, slc20a1a, scn8aa, asic1b, scn8ab, slc12a10.2, si:ch211-283g2.1, slc9a2, si:ch211-132b12.6,
slc13a5a, slc9a7, slc13a5b, grik1b, asic1c, slc6a6b, grik2, si:ch211-132b12.2, asic4b, slc5a6a, asic2, scn4aa, scn1lab, slc9a6a, slc34a2b, slc34a1a, asic4a, slc34a1b, slc24a3, slc41a1, slc8a3, slc10a4, slc6a8, tpcn1, slc20a1b,
slc5a5, slc8a2b, slc6a22.1, slc8a2a, slc12a1, slc10a1, slc6a2, slc13a1, slc6a15, si:ch211-264f5.8, slc9a1a, zgc:158427, slc4a4a, grik5, slc6a1l, slc6a14, mfsd2ab, slc5a3a, slc24a1, si:ch211-132b12.3, grik4, grik1a, slc17a6b, slc6a6a, slc12a2,
slc5a9, slc5a7b, slc1a6, scn12aa, slc4a4b, slc17a8, slc23a2, slc13a4, si:ch211-117c9.5, slc18a2, slc12a3, slc17a6a, cacna1fa, mfsd2aa, pkd2l1, slc12a10.3

Identifier: GO:0015081
Synonyms: sodium transporter activity
Parent terms: is a metal ion transmembrane transporter activity
Child terms with annotated genes: sodium channel activity (23); calcium:sodium antiporter activity (8); solute:sodium symporter activity (56); sodium:proton antiporter activity (4); magnesium:sodium antiporter activity (1)
